Ferritin-like superfamily
Homo sapiens, Harmonizome dataset InterPro Predicted Protein Domain Annotations

Link: https://www.ebi.ac.uk/interpro/entry/IPR009078
Set type: protein domain
Association: protein-protein domain associations by sequence similarity to domain signatures
Measurement: association by computational motif search

Genes (7):
- FTL (ferritin light chain)
- COQ7 (coenzyme Q7, hydroxylase)
- RRM2 (ribonucleotide reductase regulatory subunit M2)
- FTHL17 (ferritin heavy chain like 17)
- FTH1 (ferritin heavy chain 1)
- RRM2B (ribonucleotide reductase regulatory TP53 inducible subunit M2B)
- FTMT (ferritin mitochondrial)
